Compound: PD183239
Species: Homo sapiens
Database: Probes & Drugs

Targets (11):
- HDAC3 (histone deacetylase 3): biochemical pActivity 5.54; cellular pActivity 5.54
- HDAC7 (histone deacetylase 7): biochemical pActivity 5.54; cellular pActivity 5.54
- HDAC5 (histone deacetylase 5): biochemical pActivity 5.54; cellular pActivity 5.54
- HDAC11 (histone deacetylase 11): biochemical pActivity 5.54; cellular pActivity 5.54
- HDAC1 (histone deacetylase 1): biochemical pActivity 5.54; cellular pActivity 5.54
- HDAC2 (histone deacetylase 2): biochemical pActivity 5.54; cellular pActivity 5.54
- HDAC8 (histone deacetylase 8): biochemical pActivity 5.54; cellular pActivity 5.54
- HDAC4 (histone deacetylase 4): biochemical pActivity 5.54; cellular pActivity 5.54
- HDAC10 (histone deacetylase 10): biochemical pActivity 5.54; cellular pActivity 5.54
- HDAC9 (histone deacetylase 9): biochemical pActivity 5.54; cellular pActivity 5.54
- HDAC6 (histone deacetylase 6): biochemical pActivity 5.54; cellular pActivity 5.54
